ADP phosphatase activity
Dictyostelium discoideum, Gene Ontology annotations

Catalysis of the reaction: ADP + H2O = AMP + phosphate + H+.

Identifier: GO:0043262
Synonyms: adenosine-diphosphatase activity
Parent terms: is a nucleoside diphosphate phosphatase activity
Aspect: molecular function
Evidence codes: IDA direct assay

Genes annotated directly (1):
- mhkA (Alpha kinase family protein): enables, IDA PMID:26260792
